# TMEM43

Organism: Homo sapiens
Source: miEAA, NPInter mature

microRNAs (9):
- hsa-miR-668-3p
- hsa-miR-515-3p
- hsa-miR-483-3p
- hsa-miR-519e-3p
- hsa-miR-15b-5p
- hsa-miR-3174
- hsa-miR-33b-3p
- hsa-miR-4316
- hsa-miR-544a
